Gene set: Ornithine (HMDB00214)
Species: Homo sapiens
Database: Enrichr library HMDB Metabolites
Set type: enzymes and proteins linked to a metabolite
Resource: http://www.hmdb.ca/downloads

Genes (15):
ARG1 ODC1 ALDH18A1 SLC7A6 OTC OAZ1 SLC25A15 GATM OAZ2 OAZ3 ACY1 OAT SLC25A2 ARG2 AZIN1
